Organism: Homo sapiens
Source: Harmonizome dataset CCLE Cell Line Gene CNV Profiles
Set type: cell line
Association: gene-cell line associations by copy number variation of gene across cell lines
Measurement: copy number variation by microarray

High copy number (246):
ATP5F1D, MIDN, TNFSF13B, CBARP, SNAI1, APLF, CAGE1, CDH11, LINC00922, LINC02902, LINC00525, PKD1L1-AS1, SEPTIN7P2, RNY5, ADCY1, HUS1, SUN3, C7orf57, UPP1, PKD1L1, ERBB4, TMEM35A, RABGAP1L, TNS3, IGFBP3,
IGFBP1, EPHX1, SYCE1L, DOCK2, INSYN2B, ABCA13, FAM153A, DYNLRB2, MAF, CLEC18A, TMEM208, FBXL9P, UTP4, SNTB2, MIR140, NOL3, MATCAP1, EXOC3L1, HSF4, FBXL8, TRADD, MIR328, ELMO3, B3GNT9, E2F4,
PHAF1, WWP2, NOB1, NQO1, AP1G1, PMFBP1, SNORD71, PKD1L3, DHODH, PHLPP2, SNORA70D, FCSK, IST1, ATXN1L, ZNF821, TAT, CMTR2, MARVELD3, ZNF19, CHST4, DDX19A, ST3GAL2, LOC100506083, DDX19B, EXOSC6,
AARS1, CALB2, ZNF23, NUDT7, ADAMTS18, C16orf86, ENKD1, GFOD2, DDX28, DPEP3, DPEP2, SLC12A4, CTRL, ZFP90, CDH3, SLC9A5, FHOD1, PLEKHG4, CHTF8, HAS3, CDH1, TANGO6, CIAO2B, CES3, CES2,
CES4A, PDP2, CA7, CDH16, RRAD, VPS4A, PDF, TMED6, NIP7, COG8, CYB5B, TERF2, CBFB, MIR1538, NFAT5, THAP11, NRN1L, EDC4, NUTF2, PSKH1, CENPT, TSNAXIP1, AGRP, RIPOR1, PRMT7,
SLC7A6, PLA2G15, SMPD3, SLC7A6OS, ESRP2, NFATC3, DHX38, TXNL4B, HPR, HP, HSD17B2, ZFHX3, LOC100506172, PARD6A, ACD, HCCAT5, DUS2, CARMIL2, PSMB10, LCAT, CTCF, HSD11B2, CLEC3A, LOC100129617, NAE1,
SMG1P7, SNORD111, COG4, SNORD111B, LINC00920, CDH5, BEAN1, TK2, TPPP3, ZDHHC1, KCTD19, AGMO, GLG1, GABARAPL2, RANBP10, TERF2IP, KARS1, ADAT1, TMEM170A, CHST6, VAT1L, SDR42E1, MTSS2, VAC14-AS1, IL34,
VAC14, ZFP1, CTRB2, LDHD, PSMD7, CFDP1, ATP6V0D1, TERB1, WDR59, CMTM2, CMTM3, CMTM1, CKLF, CKLF-CMTM1, LRRC36, RFWD3, MLKL, FA2H, RASA3, MPHOSPH6, CTRB1, BCAR1, ZNRF1, DYNC1LI2, MON1B,
SF3B3, PLCG2, MIR4720, GAN, CMTM4, CENPN, ATMIN, C16orf46, GCSH, CMC2, MIR1972-2, MIR1972-1, PDXDC2P-NPIPB14P, TSPAN7, BCO1, SPATA6, KCNB2, HRG, PKD1L2, ISM1-AS1, ISM1, SPTLC3, CNTNAP4, CMIP, TMEM231,
TASP1, CHST5, DDX11L10, KCNJ8, ABCC9, CMAS, ST8SIA1, SIRPB1, BIN1, ODF4, ETNK1, C2CD5, PIK3R3, CLEC18B, OR11H12, C12orf71, ARHGEF35, CFH, HYDIN, MED21, TM7SF3

Low copy number (218):
GRID2, CFL1, NCALD, DGLUCY, SNORA11B, RAPGEF2, LRRTM4, GOLGA8T, SDHAP2, CACNB2, NUTM2D, MIR4767, HERPUD2, SPMIP2, MIR744, DEFB131A, TENM2, KIAA0825, SEPTIN7, MIR4262, NTSR2, LINC00570, PDIA6, KCNF1, SLC66A3,
ATP6V1C2, OR2T27, E2F6, MIR4429, CIMIP5, LPIN1, NOAZFP, IL15, MAP2K4, FLJ33534, MIR577, UGT8, PCDH18, LINC01061, MIR1973, ELMOD2, UCP1, CLGN, ROCK2, SNORA24, NDST3, SNHG8, PP12613, SMIM43, ANXA5,
GREB1, CDIN1, TRAM1L1, PLXDC2, ASIC2, C4orf33, NPNT, LOC439994, SCOC-AS1, SCOC, LOC645513, TBC1D9, AIMP1, OSTC, GAR1, CCNA2, EXOSC9, SMAD5-AS1, LOC389332, VTRNA2-1, SMAD5, JADE1, METTL14, CEP170P1, LINC00616,
SLC7A11-AS1, ARLN, MYOZ2, FABP2, RRH, ANKRD50, PLK4, HSPA4L, SLC25A31, INTU, NOCT, FAT4, MIR2054, PITX2, ENPEP, ETNPPL, MFSD8, ABHD18, CFI, GIMD1, PRSS12, RPL34, SETD7, TGFBI, NUDT6,
FGF2, MAD2L1, SLC7A11, PCDH10, CYP2U1, SGMS2, LRIT3, LEF1-AS1, IL21, CETN4P, BBS12, IL2, BBS7, SPRY1, DUX4L7, LINC01091, INTS12, SEC24B-AS1, RAB33B, TNIP3, PUDP, PRDM5, PDE5A, LINC01216, USP53,
HADH, AP1AR, FAM241A, TIFA, NOL10, BLTP1, MIR1243, CXXC4, ARSJ, CASP6, PLA2G12A, PPP3CA-DT, RPS6KA2, MGARP, NDUFC1, DNAJB14, LOC256880, DDIT4L, DAPP1, H2AZ1, LAMTOR3, TRPC7, PAPSS1, MTTP, ADH7,
TRMT10A, C4orf17, CISD2, NEUROG2, MIR3684, EIF4E, METAP1, PGRMC2, ADAD1, MIR302A, MIR302B, MIR367, MIR302C, MIR302D, LARP7, GSTCD, SEC24B, DKK2, SLC39A8, LARP1B, RNF150, NDST4, ADH1B, BDH2, ADH1A,
ADH4, ADH5, PCNAP1, ELF2, ZGRF1, CENPE, TBCK, NDNF, SYNPO2, LINC00499, ADH6, PABPC4L, SLC9B2, SLC9B1, LEF1, TET2, COL25A1, ARHGEF38-IT1, MCUB, TACR3, MANBA, SCLT1, LOC100507053, EGF, ALPK1,
NFKB1, STPG2, EMCN, RPL34-DT, RBFOX1, ADH1C, UBE2D3, DRG1, PIK3IP1, LIMK2, PATZ1, TEX47, RAP1GDS1, PPP3CA, AFG2A, MAML3, BANK1, SMAD4

Gene set: SW620
